Myasthenic Syndrome
Homo sapiens, DisGeNET, all sources

UMLS: C0549225
Class: Disease or Syndrome

Score 0.3 or more (2):
- PLEC (plectin)
- PREPL (prolyl endopeptidase like)

Score below 0.1, mostly text-mined (10):
- ACHE (acetylcholinesterase (Yt blood group))
- CHAT (choline O-acetyltransferase)
- COL13A1 (collagen type XIII alpha 1 chain)
- GMPPB (GDP-mannose pyrophosphorylase B)
- DOK7 (docking protein 7)
- CHRND (cholinergic receptor nicotinic delta subunit)
- DPAGT1 (dolichyl-phosphate N-acetylglucosaminephosphotransferase 1)
- SLC18A3 (solute carrier family 18 member A3)
- CD2AP (CD2 associated protein)
- F11R (F11 receptor)
